delayed blastocyst hatching from the zona pellucida
Mus musculus, Mouse Genome Informatics, Mammalian Phenotype annotations of single-gene genotypes

the hatching of the cellular blastocyst from the zona pellucida, the thick solid transparent outer membrane that surrounds the developing ovum and embryo prior to implantation, occurs later in development than expected

Identifier: MP:0003695
Parent terms: is a abnormal blastocyst hatching

Genes whose perturbation gives this phenotype (5):
- Vezt (vezatin, adherens junctions transmembrane protein): Vezt<tm1.1Smc>/Vezt<tm1.1Smc> PMID:17452094
- Sall4 (spalt like transcription factor 4): Sall4<tm1Yam>/Sall4<tm1Yam> PMID:19476507
- Hinfp (histone H4 transcription factor): Hinfp<tm1Gss>/Hinfp<tm1Gss> PMID:19590016
- Pprc1 (peroxisome proliferative activated receptor, gamma, coactivator-related 1): Pprc1<tm1Gning>/Pprc1<tm1Gning> PMID:22411706
- Brf1 (BRF1, RNA polymerase III transcription initiation factor 90 kDa subunit): Brf1<tm1.1Arte>/Brf1<+> PMID:30858608
